Organism: Homo sapiens
Source: Harmonizome dataset GO Biological Process Annotations 2015
Set type: biological process

Genes (27):
HSD17B3, STARD3, UBIAD1, FDXR, PDSS1, CYP11B2, CACNA1H, COQ8A, GPI, COQ3, FSHB, COQ7, AKR1C3, COQ2, STAR, CYP11B1, CYP4F12, PDSS2, HSD17B1, CYP4F2, CYP11A1, LHB, COQ4, COQ5, COQ6,
ADM, COQ9

Gene list: ketone biosynthetic process
The chemical reactions and pathways resulting in the formation of ketones, a class of organic compounds that contain the carbonyl group, CO, and in which the carbonyl group is bonded only to carbon atoms. The general formula for a ketone is RCOR, where R and R are alkyl or aryl groups. (Gene Ontology, GO_0042181)
Link: http://amigo.geneontology.org/amigo/term/GO:0042181
